Transcription factor: ZNF747 (zinc finger protein 747)
Species: Homo sapiens
Database: ChEA3 tissue library, lung
Content: genes co-expressed with the factor in samples of this tissue

Co-expressed genes (300):
SCN3B, SULT2A1, CYP17A1, TBX6, ZBTB8B, GPN2, SLC27A5, SPC25, PDCD6IPP2, AP006285.1, AP006285.2, SPDYE9, SPDYE11, CYP8B1, SLC9B1, RP11-507M3.1, ATCAY, CDH7, GARIN2, ZNF785, PRMT8, SLC13A4, IHO1, RP11-52B19.10, SLC7A13,
ZNF549, OR7E43P, RP4-701O16.5, RP11-455G16.1, RP5-1068B5.1, OR7E39P, ZNF383, ALDH16A1, CDKL5, SPDYE10, RP11-416L21.1, EPHA10, RPS24P8, CTD-3105H18.14, PFKFB1, CLDN22, KCTD9P4, NSMCE1, EFCAB11, ZNF844, RP11-568K15.1, NSUN3, RP11-758N13.3, SAG, RPS24P6,
ZNF19, TERF1, TSEN2, AC063976.7, AC156455.2, AC005176.2, TTBK2, TRIM56, SKP1P1, STKLD1, ABCG5, FBXO24, KCNH6, ZNF766, PCDHB11, METTL2B, SCAND2P, KIR3DX1, RP11-308D16.2, ZNF548, FITM2, TCTN2, PIAS1, RP11-198M15.1, ZNF665,
RP11-362F19.2, CFAP418, RP11-111M22.2, ZNF321P, PCF11, ADH4, CFAP97D1, QPCTL, SLC35D1, SNX29P2, RP11-244F12.1, CEP43, FAM86EP, HNRNPA3P5, TPTE2P2, DGKA, BHMT, RP3-393P12.1, EI24, RP11-234N17.1, TMEM213, CA14, RP11-691N7.6, BTBD18, C1orf210,
RP11-169L17.3, GPR155, ANKRD30BP2, ZNF430, CHEK1, ZNF180, TAF8, FLJ42102, RNFT2, SLC30A4, MGAT4C, PDE12, RPL12P17, RPL12P10, SLC13A5, ZNF470, CMB9-22P13.1, C4orf36, LDHBP1, NDUFA7, STAC2, PIPSL, ZNF969P, C15orf40, DAPL1,
TBC1D27P, VN1R1, LINC00680, ANKS3, GNRHR2, WRAP73, TAT, VSTM2A, C12orf60, RP11-10O17.1, POLR1HASP, CYB561A3, METTL21A, IFT22, MYOZ3, NPHS1, SLC36A3, LTB4R2, NKAPP1, CRYBB2P1, ADCY2, FBXL18, AIRE, RP13-383K5.4, MED17,
RPS6KL1, CFAP92, MTRFR, AC008565.1, PAPOLG, G6PC2, CHST12, RP11-381O7.3, ZNF519, PSMD9, GTF2IP13, AP1M1, PKD1L2, RP11-331G2.6, QTRT1, CATSPERG, SLC36A2, GS1-309P15.4, MAB21L3, GYG2P1, SLC28A2, PMPCA, NLRP11, HSPA4L, ZNF813,
FEM1A, ZNF154, RP1L1, RP11-153M7.3, KCTD9P2, XPNPEP3, DPY19L2P2, ZNF793, XKR9, OPRM1, CCDC107, PCDHA4, DMC1, HSD17B2, MCF2L2, DLGAP2, MED9, RP11-726G1.1, ZNF169, SUGT1, WDR5B, HTN1, NSUN6, LASP1NB, ZNF713,
ZNF385C, GALR1, RPS6KA5, ASB3, CNKSR3, TRPM3, TSLIG3C, RP11-74M13.4, ALG11, ASPA, KCNB1, ZNF74, TMEM51, FAM221A, ZNF891, MYLK3, HERC2P8, ARL10, GSTM1, RP11-58E21.1, ZNF556, L2HGDH, RP5-1063M23.3, NQO2, INO80C,
KIF6, CA5B, RAD51D, SLC35E3, TPTE2P1, MYT1L, RDH16, MTO1, RGMA, ZNF562, USP33, HERC2P5, TCEA2, RP1-283E3.4, VIPR2, CES3, CYB5R2, SHC4, ADRB3, PSPN, RPLP0P2, MTCO3P21, DHODH, CC2D1A, REXO1L1P,
MOCS3, RP3-454G6.2, SLC37A2, SRGAP1, MED31, WTIP, SLC25A45, A1BG, LRRC7, CCDC122, MANSC1, CUBN, DRC8, UTS2B, FER1L5, CFAP299, TLCD5, AKNAD1, ARHGAP17, RP11-192H23.4, LRRTM4, NSUN4, EYS, FLG2, GTPBP10,
ISLR2, RP1-76C18.1, CDH8, RP11-583F2.1, HINFP, TM9SF1, ACYP2, STK16, RILPL1, KLHL33, MAU2, C2CD3, ELOVL5, FBXO48, RP11-432M8.5, AL023806.1, CECR7, TRIM73, ZNF7, RHOG, PGM5P2, ZNF765, FRG1HP, NANOG, UNC80
